Organism: Drosophila melanogaster
Source: FlyBase gene groups

S1c serine peptidases (S1CP) (2):
CG3589, HtrA2

Peptidase family s1a (S1A) (258):
alphaTry, aqrs, betaTry, CG10041, CG10232, CG10405, CG10469, CG10472, CG10477, CG10587, CG10663, CG10764, CG11037, CG11192, CG11313, CG11529, CG11664, CG11668, CG11670, CG11836, CG11841, CG11842, CG11843, CG11911, CG11912,
CG12133, CG12256, CG12951, CG1299, CG1304, CG13318, CG13430, CG13527, CG13744, CG14088, CG14227, CG14642, CG14760, CG14780, CG14892, CG14990, CG15046, CG15873, CG1632, CG16710, CG16749, CG16998, CG17234, CG17239, CG17242,
CG17404, CG17475, CG17477, CG17571, CG17572, CG1773, CG18179, CG18180, CG18223, CG18420, CG18477, CG18478, CG18557, CG18563, CG18636, CG18735, CG18754, CG30002, CG30025, CG30031, CG30082, CG30083, CG30087, CG30088, CG30091,
CG30098, CG30187, CG30283, CG30286, CG30287, CG30288, CG30289, CG30323, CG30371, CG30375, CG30414, CG3088, CG3117, CG31199, CG31200, CG31205, CG31219, CG31220, CG31265, CG31266, CG31267, CG31269, CG31326, CG31681, CG31780,
CG31827, CG31954, CG32260, CG32269, CG32270, CG32271, CG32277, CG32374, CG32376, CG32523, CG32755, CG32808, CG32833, CG32834, CG33127, CG33159, CG33160, CG33225, CG33226, CG33458, CG33459, CG33460, CG33461, CG33462, CG33465,
CG3355, CG34129, CG34130, CG34171, CG34290, CG34295, CG34409, CG34436, CG34437, CG34458, CG3505, CG3650, CG3700, CG3795, CG3916, CG40160, CG4053, CG4259, CG42694, CG4271, CG43110, CG43124, CG43125, CG43335, CG43336,
CG43742, CG4477, CG4613, CG4650, CG4653, CG4793, CG4815, CG4914, CG4927, CG4998, CG5246, CG5255, CG5390, CG5909, CG6041, CG6048, CG6067, CG6462, CG6592, CG6865, CG7142, CG7432, CG7542, CG7829, CG8170,
CG8172, CG8299, CG8329, CG8586, CG8738, CG8870, CG8952, CG9294, CG9372, CG9377, CG9631, CG9649, CG9672, CG9673, CG9676, CG9733, CG9737, CG9897, CG9997, Corin, deltaTry, ea, epsilonTry, Erasp, etaTry,
flz, gammaTry, gd, grass, Hayan, intr, iotaTry, Jon25Bi, Jon25Bii, Jon25Biii, Jon44E, Jon65Ai, Jon65Aii, Jon65Aiii, Jon65Aiv, Jon66Ci, Jon66Cii, Jon74E, Jon99Ci, Jon99Cii, Jon99Ciii, Jon99Fi, Jon99Fii, kappaTry, l(2)k05911,
lambdaTry, mas, modSP, MP1, ndl, Np, Phae1, Phae2, psh, Sb, scaf, Sems, Send1, Send2, Ser12, Ser6, Ser7, Ser8, snk, Sp212, Sp7, SPE, SPH93, sphe, sphinx1,
sphinx2, spirit, teq, thetaTry, tpr, Try29F, yip7, zetaTry

Gene group: Peptidase family s1 (S1)
Identifier: FBgg0001081
Child terms with annotated genes: S1c serine peptidases (S1CP) (2); Peptidase family s1a (S1A) (258)
